Organism: Mus musculus
Source: PanglaoDB
Organ: GI tract
Germ layer: Endoderm

Canonical markers (8):
- Aldh1a3 (aldehyde dehydrogenase family 1, subfamily A3)
- Foxd3 (forkhead box D3)
- Gfap (glial fibrillary acidic protein)
- Gfra3 (glial cell line derived neurotrophic factor family receptor alpha 3)
- Nos2 (nitric oxide synthase 2, inducible)
- S100b (S100 protein, beta polypeptide, neural)
- Slc18a2 (solute carrier family 18 (vesicular monoamine), member 2)
- Sox10 (SRY (sex determining region Y)-box 10)

Other markers (9):
- Aldh1a1 (aldehyde dehydrogenase family 1, subfamily A1)
- Cxcl14 (C-X-C motif chemokine ligand 14)
- Dhrs3 (dehydrogenase/reductase 3)
- Dkk3 (dickkopf WNT signaling pathway inhibitor 3)
- Rgs16 (regulator of G-protein signaling 16)
- Ints6 (integrator complex subunit 6)
- L1cam (L1 cell adhesion molecule)
- Lgi4 (leucine-rich repeat LGI family, member 4)
- Mpz (myelin protein zero)

Cell type: Enteric glia cells
